# sperm glycocalyx

Organism: Sus scrofa
Source: Gene Ontology annotations
Aspect: cellular component
Evidence codes: IEA electronic annotation

The carbohydrate rich layer at the outermost periphery of a sperm cell.

Genes annotated directly (3):
- CCIN (calicin): located in, IEA
- CYLC1 (cylicin 1): located in, IEA
- CYLC2 (cylicin 2): located in, IEA

Identifier: GO:0120238
Parent terms: is a glycocalyx
